# LINC01485

Organism: Homo sapiens
Source: Enrichr library lncHUB lncRNA Co-Expression
Set type: genes whose expression correlates most with the named gene across public RNA-seq samples
Resource: https://amp.pharm.mssm.edu/lnchub/

Genes (100):
- PFKFB1 (6-phosphofructo-2-kinase/fructose-2,6-biphosphatase 1)
- SAA4 (serum amyloid A4, constitutive)
- MAT1A (methionine adenosyltransferase 1A)
- MST1 (macrophage stimulating 1)
- PXMP2 (peroxisomal membrane protein 2)
- RBP4 (retinol binding protein 4)
- ITIH3 (inter-alpha-trypsin inhibitor heavy chain 3)
- SLC13A5 (solute carrier family 13 member 5)
- ASGR1 (asialoglycoprotein receptor 1)
- C8G (complement C8 gamma chain)
- SLC10A1 (solute carrier family 10 member 1)
- HPR (haptoglobin-related protein)
- F2 (coagulation factor II, thrombin)
- ALB (albumin)
- AADAC (arylacetamide deacetylase)
- MLXIPL (MLX interacting protein like)
- ABCG5 (ATP binding cassette subfamily G member 5)
- HJV (hemojuvelin BMP co-receptor)
- ABCG8 (ATP binding cassette subfamily G member 8)
- SLC38A3 (solute carrier family 38 member 3)
- APOC2 (apolipoprotein C2)
- AGMO (alkylglycerol monooxygenase)
- OTC (ornithine transcarbamylase)
- CFHR2 (complement factor H related 2)
- SERPINC1 (serpin family C member 1)
- GLYCTK (glycerate kinase)
- C4BPB (complement component 4 binding protein beta)
- HPX (hemopexin)
- A1BG (alpha-1-B glycoprotein)
- F12 (coagulation factor XII)
- APOA5 (apolipoprotein A5)
- UGT2B10 (UDP glucuronosyltransferase family 2 member B10)
- F7 (coagulation factor VII)
- ADH6 (alcohol dehydrogenase 6 (class V))
- SARDH (sarcosine dehydrogenase)
- ADH1A (alcohol dehydrogenase 1A (class I), alpha polypeptide)
- KLKB1 (kallikrein B1)
- ITIH1 (inter-alpha-trypsin inhibitor heavy chain 1)
- CPB2 (carboxypeptidase B2)
- HAAO (3-hydroxyanthranilate 3,4-dioxygenase)
- ANGPTL3 (angiopoietin like 3)
- AGXT (alanine--glyoxylate aminotransferase)
- RGN (regucalcin)
- CFHR1 (complement factor H related 1)
- APOH (apolipoprotein H)
- CA5A (carbonic anhydrase 5A)
- HSD11B1 (hydroxysteroid 11-beta dehydrogenase 1)
- F11 (coagulation factor XI)
- TFR2 (transferrin receptor 2)
- SLC2A2 (solute carrier family 2 member 2)
- CPN2 (carboxypeptidase N subunit 2)
- IL27 (interleukin 27)
- HAO1 (hydroxyacid oxidase 1)
- SLCO1B1 (solute carrier organic anion transporter family member 1B1)
- MASP2 (MBL associated serine protease 2)
- ASPDH (aspartate dehydrogenase domain containing)
- SERPIND1 (serpin family D member 1)
- C8A (complement C8 alpha chain)
- SERPINA4 (serpin family A member 4)
- APOC4-APOC2 (APOC4-APOC2 readthrough (NMD candidate))
- DAO (D-amino acid oxidase)
- FUOM (fucose mutarotase)
- ITIH4 (inter-alpha-trypsin inhibitor heavy chain 4)
- LEAP2 (liver enriched antimicrobial peptide 2)
- APOC1 (apolipoprotein C1)
- UPB1 (beta-ureidopropionase 1)
- SERPINA10 (serpin family A member 10)
- CYP4F2 (cytochrome P450 family 4 subfamily F member 2)
- PLG (plasminogen)
- F13B (coagulation factor XIII B chain)
- GCKR (glucokinase regulator)
- FMO3 (flavin containing dimethylaniline monoxygenase 3)
- ABCB4 (ATP binding cassette subfamily B member 4)
- ADH4 (alcohol dehydrogenase 4 (class II), pi polypeptide)
- AMBP (alpha-1-microglobulin/bikunin precursor)
- PIPOX (pipecolic acid and sarcosine oxidase)
- ANG (angiogenin)
- SLC27A5 (solute carrier family 27 member 5)
- ACOT12 (acyl-CoA thioesterase 12)
- ARG1 (arginase 1)
- GYS2 (glycogen synthase 2)
- PLGLB2 (plasminogen like B2)
- PLGLB1 (plasminogen like B1)
- NR1I3 (nuclear receptor subfamily 1 group I member 3)
- AQP9 (aquaporin 9)
- CYP8B1 (cytochrome P450 family 8 subfamily B member 1)
- CYP4A22 (cytochrome P450 family 4 subfamily A member 22)
- RTP3 (receptor transporter protein 3)
- APOC3 (apolipoprotein C3)
- APOC4 (apolipoprotein C4)
- HSD17B6 (hydroxysteroid 17-beta dehydrogenase 6)
- PON1 (paraoxonase 1)
- CYP2C9 (cytochrome P450 family 2 subfamily C member 9)
- F9 (coagulation factor IX)
- GAMT (guanidinoacetate N-methyltransferase)
- C8B (complement C8 beta chain)
- SLC22A1 (solute carrier family 22 member 1)
- FTCD (formimidoyltransferase cyclodeaminase)
- PROC (protein C, inactivator of coagulation factors Va and VIIIa)
- CCL16 (C-C motif chemokine ligand 16)
